# negative regulation of establishment of Sertoli cell barrier

Organism: Rattus norvegicus
Source: Gene Ontology annotations
Aspect: biological process
Evidence codes: IDA direct assay

Any process that stops, prevents or reduces the frequency, rate or extent of establishment of Sertoli cell barrier.

Genes annotated directly (1):
- Il1a (interleukin 1 alpha): involved in, IDA PMID:18057314

Identifier: GO:1904445
Synonyms: down regulation of establishment of blood-testis barrier; down regulation of establishment of BTB; down regulation of establishment of SCB; down regulation of establishment of Sertoli cell barrier; down-regulation of establishment of blood-testis barrier; down-regulation of establishment of BTB
Parent terms: is a negative regulation of cell development; is a negative regulation of epithelial cell differentiation; is a regulation of establishment of Sertoli cell barrier; is a negative regulation of reproductive process
Regulates: negatively regulates establishment of Sertoli cell barrier
